GO term: NAD-dependent protein demyristoylase activity
Species: Homo sapiens
Database: Gene Ontology annotations
Description: Catalysis of the reaction: N6-tetradecanoyl-L-lysyl-[protein] + NAD+ + H2O = tetradecanoyl-ADP-D-ribose + L-lysyl-[protein] + nicotinamide.
Identifier: GO:0140773
Parent terms: is a acyltransferase activity, transferring groups other than amino-acyl groups
Aspect: molecular function
Evidence codes: EXP inferred from experiment; IDA direct assay; IEA electronic annotation

Genes annotated directly (2):
- SIRT6 (sirtuin 6): enables, IDA (has input TNF; part of regulation of protein secretion; occurs in endoplasmic reticulum) PMID:23552949; IDA PMID:24052263; IDA PMID:26456828; IDA (part of regulation of protein secretion) PMID:27322069; 4 more
- SIRT2 (sirtuin 2): enables, IDA PMID:25704306; IDA (has input ARF6; part of negative regulation of protein localization to membrane) PMID:32103017; IEA
